GO term: axon initial segment
Species: Xenopus tropicalis
Database: Gene Ontology annotations
Description: Portion of the axon proximal to the neuronal cell body, at the level of the axon hillock. The action potentials that propagate along the axon are generated at the level of this initial segment.
Identifier: GO:0043194
Synonyms: initial segment
Parent terms: is a cellular anatomical structure; part of main axon
Aspect: cellular component
Evidence codes: IBA biological aspect of ancestor

Genes annotated directly (3):
- ankrd16 (ankyrin repeat domain 16): is active in, IBA
- ankrd55 (ankyrin repeat domain 55): is active in, IBA
- nav1 (neuron navigator 1): is active in, IBA
